microRNA set: phosphatidic acid metabolic process
Species: Homo sapiens
Database: miEAA, miRPathDB GO Biological process mature

microRNAs (1):
hsa-miR-19a-3p
